Organism: Mus musculus
Source: MSigDB 2026.2.Mm, Mammalian Phenotype Ontology

Members (13):
Cilk1, Foxc1, Hoxd10, Mecom, Mesp2, Pax1, Rpl38, Rps7, Spry2, Stard5, Tbx6, Uncx, Wbp11

Gene set: MP_ABNORMAL_VERTEBRAL_TRANSVERSE_PROCESS_MORPHOLOGY
any structural anomaly of the bony protrusions on either side of the arch of a vertebrae at the point where the lamina joins the pedicle, between the superior and inferior articular processes; muscles and ligaments attach to these processes
Exact source: MP:0004600
